Organism: Homo sapiens
Source: Harmonizome dataset DisGeNET Gene-Disease Associations
Set type: disease
Association: gene-disease associations curated from genetic association studies
Measurement: genetic association by data aggregation from genome-wide association and other genetic association studies

Genes (8):
NR5A1, CSHL1, KISS1, GHRH, GNRHR, TACR3, KISS1R, GNRH1

Set: Pituitary Cachexia
Link: https://www.disgenet.org/browser/0/1/0/C0221405
